GO term: DNA cytosine deamination
Species: Sus scrofa
Database: Gene Ontology annotations
Description: The removal of an amino group from a cytosine residue in DNA, forming a uracil residue.
Identifier: GO:0070383
Parent terms: is a DNA deamination
Aspect: biological process
Evidence codes: IBA biological aspect of ancestor; IEA electronic annotation

Genes annotated directly (4):
- AICDA (activation induced cytidine deaminase): involved in, IBA
- A0A287A3I4: involved in, IBA
- A0A8D1IP51: involved in, IBA
- CDADC1 (cytidine and dCMP deaminase domain containing 1): involved in, IEA
